Dmc1 (DNA meiotic recombinase 1) (part 4 of 4)
Mus musculus, TFLink, small- and large-scale evidence

Targets, continued:
Sf3b4, Sf3b6, Sfi1, Sfmbt1, Sfmbt2, Sfpq, Sfr1, Sfrp1, Sfrp2, Sfswap, Sft2d1, Sft2d2, Sfxn2, Sgcb, Sgcd, Sgce, Sgcz, Sgf29, Sgip1, Sgk1, Sgk2, Sgk3, Sgms1, Sgms2, Sgo1,
Sgo2, Sgo2b, Sgpl1, Sgpp1, Sgpp2, Sgsm2, Sgsm3, Sgtb, Sh2b1, Sh2b3, Sh2d1a, Sh2d3c, Sh2d7, Sh3bgr, Sh3bgrl, Sh3bgrl2, Sh3bgrl3, Sh3bp1, Sh3bp2, Sh3bp4, Sh3bp5, Sh3bp5l, Sh3d19, Sh3gl1, Sh3gl2,
Sh3gl3, Sh3glb1, Sh3glb2, Sh3kbp1, Sh3pxd2a, Sh3rf2, Sh3rf3, Sh3tc1, Sh3tc2, Sh3yl1, Shank1, Shc1, Shc4, Shcbp1, Shcbp1l, Shf, Shisa3, Shisa5, Shisa6, Shisa7, Shisa8, Shisa9, Shisal1, Shisal2a, Shisal2b,
Shkbp1, Shld1, Shld2, Shmt1, Shoc2, Shox2, Shpk, Shprh, Shq1, Shroom2, Shroom3, Shroom4, Siae, Siah1a, Siah1b, Siah2, Siah3, Sidt1, Sidt2, Sigmar1, Sik2, Sik3, Sike1, Sil1, Sim1,
Sim2, Simc1, Sin3a, Sin3b, Sinhcaf, Sipa1l1, Sipa1l3, Sir2l1, Siral2, Sirpb1b, Sirt1, Sirt2, Sirt3, Sirt4, Sirt6, Siva1, Six1, Six2, Six6, Ska1, Ska2, Ska3, Skap1, Skap2, Ski,
Skic2, Skic8, Skil, Skint6, Skp1, Skp2, Slain1, Slain2, Slamf9, Slbp, Slc10a3, Slc10a4, Slc10a5, Slc10a7, Slc11a2, Slc12a2, Slc12a4, Slc12a5, Slc12a6, Slc12a8, Slc12a9, Slc13a3, Slc15a4, Slc15a5, Slc16a1,
Slc16a10, Slc16a12, Slc16a2, Slc16a6, Slc17a1, Slc17a5, Slc17a7, Slc17a8, Slc18a1, Slc18a2, Slc18a3, Slc18b1, Slc19a2, Slc1a1, Slc1a2, Slc1a3, Slc1a4, Slc1a5, Slc1a7, Slc20a1, Slc20a2, Slc22a1, Slc22a12, Slc22a15, Slc22a16,
Slc22a21, Slc22a23, Slc22a4, Slc22a5, Slc23a2, Slc23a4, Slc24a1, Slc24a4, Slc24a5, Slc25a1, Slc25a11, Slc25a12, Slc25a13, Slc25a14, Slc25a16, Slc25a17, Slc25a18, Slc25a19, Slc25a21, Slc25a23, Slc25a24, Slc25a25, Slc25a26, Slc25a27, Slc25a28,
Slc25a29, Slc25a3, Slc25a30, Slc25a31, Slc25a32, Slc25a33, Slc25a35, Slc25a36, Slc25a39, Slc25a40, Slc25a42, Slc25a43, Slc25a46, Slc25a5, Slc25a51, Slc25a53, Slc25a54, Slc26a1, Slc26a2, Slc26a3, Slc26a5, Slc26a6, Slc26a7, Slc26a8, Slc27a2,
Slc27a3, Slc27a5, Slc27a6, Slc28a1, Slc29a1, Slc29a2, Slc29a3, Slc2a1, Slc2a12, Slc2a13, Slc2a2, Slc2a3, Slc2a4, Slc2a5, Slc2a8, Slc2a9, Slc30a1, Slc30a2, Slc30a3, Slc30a4, Slc30a5, Slc30a6, Slc30a7, Slc30a9, Slc31a1,
Slc31a2, Slc33a1, Slc34a2, Slc35a1, Slc35a2, Slc35a3, Slc35a4, Slc35a5, Slc35b1, Slc35b3, Slc35b4, Slc35d1, Slc35d2, Slc35d3, Slc35e1, Slc35e2, Slc35e3, Slc35e4, Slc35f4, Slc35f5, Slc35f6, Slc35g1, Slc35g2, Slc35h1, Slc36a4,
Slc37a1, Slc37a3, Slc38a1, Slc38a10, Slc38a11, Slc38a12, Slc38a2, Slc38a5, Slc38a6, Slc38a7, Slc38a9, Slc39a1, Slc39a10, Slc39a11, Slc39a13, Slc39a14, Slc39a2, Slc39a3, Slc39a6, Slc39a7, Slc39a8, Slc39a9, Slc3a2, Slc40a1, Slc41a1,
Slc41a2, Slc41a3, Slc43a2, Slc44a1, Slc44a5, Slc45a1, Slc45a2, Slc45a4, Slc46a1, Slc46a2, Slc46a3, Slc47a1, Slc47a2, Slc48a1, Slc49a3, Slc49a4, Slc4a10, Slc4a11, Slc4a1ap, Slc4a2, Slc4a4, Slc4a7, Slc4a8, Slc51b, Slc52a2,
Slc5a10, Slc5a3, Slc5a5, Slc5a6, Slc5a7, Slc5a8, Slc60a1, Slc60a2a, Slc60a2b, Slc66a1, Slc66a2, Slc67a2, Slc68a2, Slc6a12, Slc6a15, Slc6a16, Slc6a17, Slc6a20a, Slc6a21, Slc6a3, Slc6a4, Slc6a6, Slc6a7, Slc6a8, Slc71a2,
Slc72a1, Slc75a1, Slc7a1, Slc7a13, Slc7a15, Slc7a2, Slc7a3, Slc7a5, Slc7a6, Slc7a6os, Slc7a8, Slc8a2, Slc8a3, Slc9a1, Slc9a2, Slc9a5, Slc9a6, Slc9a8, Slc9b1, Slc9b2, Slc9d1, Slco1a5, Slco2a1, Slco3a1, Slco4c1,
Slco6d1, Slf1, Slfn5, Slirp, Slit2, Slitrk5, Slitrk6, Slk, Slmap, Slpi, Sltm, Slu7, Slx1b, Slx4, Slx4ip, Slx9, Smad2, Smad4, Smad5, Smad7, Smad9, Smagp, Smap1, Smap2, Smarca1,
Smarca4, Smarca5, Smarcad1, Smarcal1, Smarcb1, Smarcc1, Smarcd1, Smarcd2, Smarcd3, Smarce1, Smc1a, Smc2, Smc3, Smc4, Smc5, Smc6, Smchd1, Smcr8, Smdt1, Smg1, Smg5, Smg6, Smg7, Smg8, Smg9,
Smim10l1, Smim12, Smim13, Smim14, Smim15, Smim17, Smim18, Smim19, Smim20, Smim22, Smim26, Smim29, Smim3, Smim30, Smim33, Smim35, Smim7, Smim8, Smn1, Smndc1, Smo, Smok2a, Smox, Smpd2, Smpd3,
Smpd4, Smpd5, Smpdl3b, Smpx, Sms, Smtn, Smtnl2, Smu1, Smug1, Smurf1, Smurf2, Smyd2, Smyd3, Smyd4, Smyd5, Snai1, Snai2, Snai3, Snap23, Snap25, Snap29, Snap47, Snap91, Snapc1, Snapc2,
Snapc3, Snapc4, Snapc5, Snapin, Snca, Sncaip, Sncb, Snd1, Sned1, Snhg16, Snn, Snorc, Snph, Snrk, Snrnp200, Snrnp25, Snrnp27, Snrnp35, Snrnp40, Snrnp48, Snrnp70, Snrpa, Snrpa1, Snrpb, Snrpb2,
Snrpc, Snrpd1, Snrpd2, Snrpd3, Snrpe, Snrpf, Snrpg, Snrpn, Snta1, Sntb1, Sntb2, Sntg1, Sntg2, Sntn, Snu13, Snupn, Snurf, Snw1, Snx1, Snx10, Snx11, Snx12, Snx13, Snx14, Snx15,
Snx16, Snx17, Snx18, Snx19, Snx2, Snx21, Snx24, Snx25, Snx27, Snx29, Snx3, Snx30, Snx31, Snx32, Snx4, Snx5, Snx6, Snx7, Snx8, Snx9, Soat1, Sobp, Socs1, Socs2, Socs3,
Socs4, Socs5, Socs7, Sod1, Sohlh2, Son, Sorbs2, Sorcs1, Sord, Sorl1, Sort1, Sos1, Sos2, Sowaha, Sowahc, Sowahd, Sox14, Sox17, Sox21, Sox30, Sox4, Sox6, Sox7, Sp1, Sp140l2,
Sp2, Sp3, Sp4, Sp5, Sp9, Spa17, Spaca1, Spaca6, Spaca7b, Spag1, Spag16, Spag4, Spag5, Spag6, Spag7, Spag9, Spart, Spast, Spata1, Spata13, Spata16, Spata17, Spata18, Spata20, Spata22,
Spata24, Spata3, Spata31e2, Spata31f3, Spata33, Spata46, Spata6, Spata6l, Spata7, Spats2, Spats2l, Spc24, Spc25, Spcs1, Spcs2, Spdl1, Spdya, Spdye4b, Specc1, Specc1l, Speer2, Speer4a1, Speer4c1, Speer4c2, Speer4d,
Speer4e2, Spef1l, Spef2, Speg, Spesp1, Spg11, Spg21, Spg7, Sphk1, Sphk2, Sphkap, Spi1, Spice1, Spidr, Spin1, Spin2c, Spin4, Spindoc, Spink10, Spink2, Spint1, Spint2, Spire1, Spire2, Spmap2l,
Spmip10, Spmip7, Spmip8, Spns1, Spo11, Spopl, Spout1, Spp1, Sppl2a, Sppl2b, Sppl3, Spr, Spred1, Spred2, Spring1, Sprn, Sprr2d, Sprtn, Spry2, Spry4, Spryd3, Spryd4, Spryd7, Spsb1, Spsb2,
Spsb3, Spsb4, Sptan1, Sptb, Sptbn1, Sptbn4, Sptlc1, Sptlc2, Sptlc3, Sptssa, Sptssb, Spty2d1, Spx, Sqle, Sqor, Sqstm1, Sra1, Srbd1, Srcap, Srcin1, Srd5a1, Srd5a3, Srebf1, Srebf2, Srek1ip1,
Srfbp1, Srgap1, Srgap2, Srgap3, Srgn, Sri, Srl, Srm, Srp14, Srp19, Srp68, Srp72, Srp9, Srpk1, Srpk2, Srpra, Srprb, Srr, Srrd, Srrm1, Srrm2, Srrt, Srsf1, Srsf10, Srsf11,
Srsf12, Srsf2, Srsf3, Srsf4, Srsf5, Srsf6, Srsf7, Srsf9, Srxn1, Ss18, Ss18l1, Ssb, Ssbp1, Ssbp2, Ssbp3, Ssc4d, Ssh1, Ssh2, Ssh3, Ssmem1, Ssna1, Sspn, Ssr1, Ssr3, Ssr4,
Ssrp1, Sstr2, Sstr4, Ssu72, Ssx2ip, St13, St14, St3gal3, St3gal4, St3gal5, St3gal6, St6gal1, St6galnac3, St6galnac6, St7, St7l, St8sia3, St8sia4, St8sia5, St8sia6, Stab1, Stab2, Stac2, Stag1, Stag2,
Stag3, Stam, Stam2, Stambpl1, Stard10, Stard3nl, Stard4, Stard5, Stard6, Stard7, Stard8, Stard9, Stat3, Stat5a, Stat6, Stau1, Stau2, Stbd1, Steap1, Steap2, Stil, Stim1, Stim2, Stimate, Stip1,
Stk10, Stk11, Stk11ip, Stk16, Stk17b, Stk25, Stk26, Stk3, Stk31, Stk32c, Stk33, Stk35, Stk36, Stk38, Stk38l, Stk39, Stk4, Stk40, Stkld1, Stmn1, Stmn4, Stn1, Stoml2, Stoml3, Ston1,
Ston2, Stox1, Stpg1, Stpg2, Stpg4, Stra6, Stra8, Strada, Stradb, Strap, Strbp, Strip1, Strip2, Strn, Strn3, Strn4, Stt3a, Stt3b, Stub1, Stx11, Stx12, Stx16, Stx17, Stx18, Stx1b,
Stx2, Stx4a, Stx5a, Stx6, Stx7, Stx8, Stxbp1, Stxbp2, Stxbp3, Stxbp4, Stxbp5, Stxbp5l, Stxbp6, Styx, Styxl1, Sub1, Sucla2, Suclg1, Suclg2, Suco, Suds3, Sufu, Sugct, Sugp1, Sugp2,
Sugt1, Sulf1, Sult2a7, Sult2b1, Sult4a1, Sult6b1, Sumf1, Sumo1, Sumo2, Sumo3, Sun1, Sun2, Sun3, Sun5, Suox, Supt16, Supt20, Supt3, Supt4a, Supt5, Supt6, Supt7l, Supv3l1, Surf1, Surf2,
Surf4, Surf6, Susd3, Susd4, Susd6, Suv39h1, Suv39h2, Suz12, Sv2a, Svbp, Svil, Svip, Svop, Svopl, Svs5, Swap70, Swi5, Swsap1, Swt1, Syap1, Syce1, Syce1l, Syce2, Syce3, Sycp1,
Sycp2, Sycp2l, Sycp3, Syde2, Syf2, Syk, Sympk, Syn2, Syn3, Syncrip, Syndig1l, Syne1, Syne2, Syngap1, Syngr2, Syngr4, Synj1, Synj2, Synj2bp, Synm, Synpo, Synpo2, Synpr, Synrg, Syp,
Sypl1, Sypl2, Sys1, Syt1, Syt10, Syt12, Syt14, Syt15, Syt16, Syt2, Syt4, Syt6, Syvn1, Szrd1, Szt2, Taar2, Taar3, Tab1, Tab2, Tab3, Tac1, Tacc1, Tacc2, Tacc3, Taco1,
Tacr2, Tada1, Tada2a, Tada3, Taf1, Taf10, Taf11, Taf12, Taf13, Taf15, Taf1a, Taf1b, Taf1d, Taf3, Taf4, Taf4b, Taf5, Taf5l, Taf6, Taf6l, Taf7l, Taf7l2, Taf8, Taf9, Taf9b,
Tafa2, Tafa4, Tagln3, Tal1, Tal2, Taldo1, Tamalin, Tamm41, Tanc1, Tanc2, Tango2, Tank, Taok1, Taok2, Tapbp, Tapt1, Tarbp2, Tardbp, Tars1, Tars2, Tars3, Tas1r1, Tas1r2, Tas2r102, Tas2r115,
Tas2r124, Tasl2, Tasor, Tasor2, Tasp1, Tatdn1, Tatdn2, Tatdn3, Tax1bp1, Tax1bp3, Taz, Tbc1d1, Tbc1d10a, Tbc1d10b, Tbc1d10c, Tbc1d12, Tbc1d13, Tbc1d14, Tbc1d15, Tbc1d17, Tbc1d19, Tbc1d2, Tbc1d20, Tbc1d22a, Tbc1d23,
Tbc1d24, Tbc1d25, Tbc1d2b, Tbc1d31, Tbc1d32, Tbc1d4, Tbc1d5, Tbc1d7, Tbc1d8, Tbc1d8b, Tbc1d9, Tbc1d9b, Tbca, Tbcb, Tbcc, Tbccd1, Tbce, Tbcel, Tbck, Tbk1, Tbkbp1, Tbl1x, Tbl1xr1, Tbl2, Tbp,
Tbpl1, Tbr1, Tbrg4, Tbx15, Tbx18, Tbx20, Tbx4, Tbxas1, Tc2n, Tcaf1, Tcaim, Tcea1, Tcea2, Tcea3, Tceal1, Tceal3, Tceal7, Tceal8, Tceal9, Tceanc, Tceanc2, Tcerg1, Tcerg1l, Tcf12, Tcf19,
Tcf21, Tcf24, Tcf25, Tcf4, Tcf7, Tcf7l2, Tcfl5, Tchhl1, Tcirg1, Tcl1, Tcn2, Tcof1, Tcp1, Tcp11, Tcp11l1, Tcp11l2, Tcstv2c, Tcta, Tcte2, Tctn3, Tdg, Tdp1, Tdp2, Tdrd1, Tdrd12,
Tdrd3, Tdrd5, Tdrd7, Tdrd9, Tdrkh, Tdrp, Tead2, Tead3, Tec, Tecpr1, Tecpr2, Tecr, Tectb, Tedc1, Tedc2, Teddm2, Tef, Tefm, Tek, Tekt1, Tekt3, Ten1, Tenm2, Tenm3, Tenm4,
Tent2, Tent4a, Tent4b, Tent5a, Tent5c, Tent5d, Tep1, Tepsin, Terb1, Terb2, Terf1, Terf2, Terf2ip, Tes, Tescl, Tesk1, Tesk2, Tesmin, Tet1, Tet2, Tex10, Tex101, Tex11, Tex12, Tex13b,
Tex13c2, Tex14, Tex15, Tex16, Tex19.2, Tex2, Tex22, Tex261, Tex264, Tex30, Tex9, Tfam, Tfap2b, Tfap2c, Tfap4, Tfb1m, Tfb2m, Tfcp2, Tfcp2l1, Tfdp1, Tfdp2, Tfe3, Tfeb, Tff3, Tfg,
Tfip11, Tfpi, Tfpi2, Tfpt, Tfr2, Tfrc, Tgds, Tgfb1, Tgfb1i1, Tgfb2, Tgfbi, Tgfbr1, Tgfbr3, Tgfbr3l, Tgfbrap1, Tgif1, Tgif2, Tgm4, Tgm5, Tgm7, Tgs1, Tgtp1, Tgtp2, Thada, Thap1,
Thap12, Thap2, Thap3, Thap4, Thap7, Thbs3, Thbs4, Them4, Them7, Thg1l, Thnsl1, Thoc1, Thoc2, Thoc2l, Thoc3, Thoc7, Thop1, Thrap3, Thrb, Thsd1, Thsd4, Thsd7a, Thsd7b, Thumpd1, Thumpd2,
Thumpd3, Thyn1, Tia1, Tial1, Tiam1, Tiam2, Ticam2, Ticrr, Tifa, Tigar, Tigd2, Timcc, Timd2, Timd5, Timeless, Timm10, Timm10b, Timm13, Timm17a, Timm17b, Timm21, Timm22, Timm23, Timm29, Timm44,
Timm50, Timm8a1, Timm8a2, Timm9, Timmdc1, Timp2, Tinf2, Tiparp, Tipin, Tiprl, Tirap, Tjap1, Tjp1, Tk1, Tkfc, Tkt, Tktl1, Tktl2, Tlcd1, Tlcd2, Tlcd3a, Tlcd4, Tlcd5, Tle1, Tle2,
Tle3, Tle4, Tle6, Tlk1, Tlk2, Tll1, Tln1, Tlnrd1, Tlr11, Tlr3, Tlr5, Tlx2, Tm2d1, Tm2d2, Tm2d3, Tm4sf1, Tm4sf19, Tm6sf1, Tm6sf2, Tm7sf3, Tm9sf1, Tm9sf2, Tm9sf3, Tm9sf4, Tm9sf5,
Tma16, Tma7, Tmbim1, Tmbim4, Tmbim6, Tmc4, Tmc7, Tmc8, Tmcc1, Tmcc2, Tmcc3, Tmco1, Tmco4, Tmco6, Tmed1, Tmed10, Tmed2, Tmed3, Tmed4, Tmed5, Tmed6, Tmed7, Tmed8, Tmed9, Tmeff1,
Tmeff2, Tmem101, Tmem102, Tmem106b, Tmem106c, Tmem107, Tmem108, Tmem109, Tmem11, Tmem115, Tmem116, Tmem117, Tmem120a, Tmem120b, Tmem123, Tmem126a, Tmem126b, Tmem127, Tmem129, Tmem130, Tmem131, Tmem131l, Tmem132c, Tmem132d, Tmem135,
Tmem138, Tmem139, Tmem140, Tmem141, Tmem143, Tmem144, Tmem145, Tmem147, Tmem14c, Tmem150b, Tmem150c, Tmem151a, Tmem158, Tmem161b, Tmem163, Tmem164, Tmem165, Tmem167, Tmem167b, Tmem168, Tmem169, Tmem17, Tmem170, Tmem170b, Tmem175,
Tmem177, Tmem178, Tmem178b, Tmem179b, Tmem18, Tmem183a, Tmem184a, Tmem184b, Tmem184c, Tmem185a, Tmem185b, Tmem186, Tmem19, Tmem191, Tmem192, Tmem198, Tmem198b, Tmem200a, Tmem200c, Tmem201, Tmem203, Tmem208, Tmem209, Tmem214, Tmem215,
Tmem216, Tmem217, Tmem217b, Tmem218, Tmem219, Tmem220, Tmem223, Tmem229a, Tmem229b, Tmem230, Tmem231, Tmem232, Tmem234, Tmem236, Tmem237, Tmem238, Tmem239, Tmem240, Tmem242, Tmem243, Tmem245, Tmem247, Tmem248, Tmem25, Tmem256,
Tmem258, Tmem260, Tmem263, Tmem265, Tmem266, Tmem267, Tmem268, Tmem270, Tmem271rt, Tmem278, Tmem33, Tmem38a, Tmem38b, Tmem39a, Tmem39b, Tmem40, Tmem41a, Tmem41b, Tmem42, Tmem43, Tmem47, Tmem50b, Tmem52, Tmem52b, Tmem53,
Tmem59, Tmem59l, Tmem60, Tmem62, Tmem63a, Tmem63b, Tmem63c, Tmem64, Tmem67, Tmem68, Tmem69, Tmem70, Tmem74b, Tmem79, Tmem80, Tmem82, Tmem86a, Tmem87a, Tmem87b, Tmem88, Tmem8b, Tmem94, Tmem95, Tmem97, Tmem9b,
Tmf1, Tmod3, Tmpo, Tmppe, Tmprss11a, Tmprss12, Tmprss7, Tmsb10, Tmsb15a, Tmsb4x, Tmt1a, Tmtc2, Tmtc3, Tmtc4, Tmub2, Tmx1, Tmx2, Tmx4, Tnfaip1, Tnfaip3, Tnfaip6, Tnfaip8, Tnfaip8l3, Tnfrsf10b, Tnfrsf11a,
Tnfrsf11b, Tnfrsf18, Tnfrsf4, Tnfrsf9, Tnfsf13b, Tnik, Tnip2, Tnk2, Tnks, Tnks2, Tnn, Tnni2, Tnnt1, Tnnt3, Tnp1, Tnpo1, Tnpo2, Tnpo3, Tnrc18, Tnrc6b, Tnrc6c, Tns1, Tns3, Tob1, Tob2,
Toe1, Togaram1, Togaram2, Tollip, Tom1, Tom1l1, Tom1l2, Tomm20, Tomm20l, Tomm22, Tomm34, Tomm40, Tomm40l, Tomm5, Tomm6, Tomm7, Tomm70a, Tomt, Top1, Top2a, Top2b, Top3a, Top3b, Top6bl, Topaz1,
Topbp1, Topors, Tor1a, Tor1aip1, Tor1aip2, Tor1b, Tor3a, Tox, Tox2, Tox4, Tpbg, Tpcn1, Tpd52, Tpd52l1, Tpd52l2, Tpgs1, Tpgs2, Tph2, Tpk1, Tpm1, Tpm2, Tpm3, Tpm3-rs7, Tpm4, Tpmt,
Tpp2, Tpr, Tpra1, Tprg1l, Tprkb, Tprn, Tpsb2, Tpst1, Tpt1, Tpx2, Tra2a, Tra2b, Trabd, Tradd, Traf2, Traf3, Traf4, Traf5, Traf6, Traf7, Trafd1, Traj16, Trak2, Tram1l1, Tram2,
Trank1, Trap1, Trap1a, Trappc1, Trappc10, Trappc11, Trappc12, Trappc13, Trappc14, Trappc2, Trappc2b, Trappc2l, Trappc4, Trappc5, Trappc6a, Trappc6b, Trappc8, Trappc9, Trav12-1, Trav2, Trav3-4, Trav7-6, Trav7n-6, Trav8d-2, Trbv1,
Trbv13-1, Trbv5, Trdmt1, Trdv2-1, Trf, Trgv2, Trgv4, Trhde, Triap1, Trib1, Trib2, Trib3, Trim11, Trim13, Trim17, Trim2, Trim23, Trim24, Trim25, Trim26, Trim27, Trim28, Trim3, Trim30a, Trim32,
Trim35, Trim36, Trim37, Trim39, Trim41, Trim44, Trim45, Trim46, Trim52, Trim56, Trim59, Trim6, Trim60, Trim67, Trim68, Trim7, Trim8, Trio, Triobp, Trip11, Trip12, Trip13, Trip4, Triqk, Trir,
Trit1, Trmo, Trmt1, Trmt10a, Trmt10c, Trmt11, Trmt112, Trmt13, Trmt1l, Trmt2a, Trmt2b, Trmt44, Trmt5, Trmt6, Trmt61a, Trmt9b, Trmu, Trnau1ap, Trnt1, Tro, Troap, Trp53, Trp53bp1, Trp53bp2, Trp53i11,
Trp53i13, Trp53inp1, Trp53inp2, Trp73, Trpa1, Trpc1, Trpc3, Trpc4ap, Trpc5, Trpc5os, Trpd52l3, Trpm1, Trpm2, Trpm3, Trpm5, Trpm6, Trpm7, Trpm8, Trps1, Trpv1, Trpv2, Trpv3, Trpv4, Trrap, Tsacc,
Tsc1, Tsc22d1, Tsc22d2, Tsc22d3, Tsc22d4, Tsen15, Tsen2, Tsen34, Tsen54, Tsfm, Tsg101, Tsga10, Tshr, Tshz1, Tshz2, Tshz3, Tsku, Tsn, Tsnax, Tsnaxip1, Tspan11, Tspan12, Tspan13, Tspan14, Tspan15,
Tspan17, Tspan2, Tspan3, Tspan32, Tspan33, Tspan4, Tspan5, Tspan6, Tspan7, Tspan9, Tspear, Tspo, Tspyl1, Tspyl2, Tspyl3, Tspyl4, Tspyl5, Tsr3, Tssk2, Tssk3, Tssk6, Tstd2, Ttbk1, Ttbk2, Ttc1,
Ttc12, Ttc13, Ttc14, Ttc16, Ttc19, Ttc21b, Ttc23, Ttc23l, Ttc24, Ttc27, Ttc28, Ttc3, Ttc32, Ttc33, Ttc34, Ttc39a, Ttc39b, Ttc39c, Ttc39d, Ttc4, Ttc41, Ttc5, Ttc6, Ttc7, Ttc7b,
Ttc8, Ttc9c, Ttf1, Ttf2, Tti1, Tti2, Ttk, Ttll10, Ttll11, Ttll12, Ttll13, Ttll4, Ttll5, Ttll7, Ttll8, Ttll9, Ttn, Ttpa, Ttpal, Ttr, Ttyh1, Ttyh3, Tuba1a, Tuba1b, Tuba1c,
Tuba3a, Tuba4a, Tuba8, Tubb2a, Tubb4b, Tubb6, Tubd1, Tube1, Tubg1, Tubgcp2, Tubgcp3, Tubgcp4, Tubgcp5, Tubgcp6, Tufm, Tulp1, Tulp4, Tusc1, Tusc2, Tusc3, Tut1, Tut4, Tut7, Tvp23b, Twnk,
Twsg1, Txlna, Txlng, Txn1, Txn2, Txndc11, Txndc12, Txndc15, Txndc16, Txndc17, Txndc2, Txndc5, Txndc9, Txnip, Txnl1, Txnl4a, Txnl4b, Txnrd1, Txnrd2, Tyms, Tyro3, Tyrobp, Tyrp1, Tyw1, Tyw2,
Tyw3, Tyw5, Tzmp1, U2af1, U2af1l4, U2af2, U2surp, Uaca, Uap1, Uba1, Uba2, Uba3, Uba5, Uba52, Uba6, Ubac1, Ubac2, Ubald1, Ubald2, Ubap1, Ubap2, Ubap2l, Ubb, Ubc, Ube2a,
Ube2b, Ube2c, Ube2d1, Ube2d2a, Ube2d2b, Ube2d3, Ube2e1, Ube2e2, Ube2e3, Ube2f, Ube2fb, Ube2g1, Ube2g2, Ube2h, Ube2i, Ube2j1, Ube2j2, Ube2k, Ube2l6, Ube2m, Ube2n, Ube2o, Ube2q1, Ube2q2, Ube2r2,
Ube2s, Ube2t, Ube2v1, Ube2v2, Ube2w, Ube2z, Ube3a, Ube3c, Ube3d, Ube4a, Ube4b, Ubfd1, Ubiad1, Ubl3, Ubl4a, Ubl4b, Ubl5, Ubl7, Ublcp1, Ubn1, Ubn2, Ubp1, Ubqln1, Ubqln2, Ubqln4,
Ubr1, Ubr3, Ubr4, Ubr5, Ubr7, Ubtd1, Ubtd2, Ubxn1, Ubxn11, Ubxn2a, Ubxn2b, Ubxn4, Ubxn6, Ubxn7, Ubxn8, Uchl1, Uchl3, Uchl5, Uck1, Uck2, Uckl1, Ucp2, Uevld, Ufc1, Ufd1,
Ufl1, Ufm1, Ufsp1, Ufsp2, Ugcg, Ugdh, Uggt1, Uggt2, Ugp2, Ugt1a1, Ugt2a3, Ugt8a, Uhmk1, Uhrf1, Uhrf2, Uimc1, Ulk1, Ulk2, Ulk3, Ulk4, Umad1, Unc119, Unc13b, Unc13c, Unc50,
Unc5b, Unc5c, Unc5d, Unc79, Unc80, Ung, Unk, Unkl, Uox, Upf1, Upf2, Upf3a, Upf3b, Upk3bl, Upp1, Upp2, Uprt, Uqcc1, Uqcc3, Uqcc4, Uqcc5, Uqcr10, Uqcrb, Uqcrc1, Uqcrc2,
Uqcrfs1, Uqcrh, Uqcrq, Urah, Urb2, Urgcp, Uri1, Urm1, Urod, Uros, Usb1, Use1, Usf1, Usf2, Usf3, Uso1, Usp1, Usp10, Usp11, Usp12, Usp13, Usp14, Usp15, Usp16, Usp18,
Usp19, Usp2, Usp20, Usp21, Usp22, Usp24, Usp25, Usp26, Usp27x, Usp28, Usp29, Usp3, Usp30, Usp31, Usp32, Usp33, Usp34, Usp35, Usp36, Usp37, Usp38, Usp39, Usp4, Usp40, Usp42,
Usp45, Usp46, Usp47, Usp48, Usp49, Usp5, Usp50, Usp53, Usp54, Usp6nl, Usp8, Usp9x, Uspl1, Ust, Utf1, Utp11, Utp14a, Utp14b, Utp15, Utp18, Utp20, Utp23, Utp25, Utp3, Utp4,
Utp6, Uty, Uvrag, Uvssa, Uxs1, Uxt, Vac14, Vamp1, Vamp2, Vamp3, Vamp4, Vamp8, Vangl2, Vapa, Vapb, Vars1, Vars2, Vash1, Vash2, Vat1, Vav2, Vav3, Vax2, Vbp1, Vcam1,
Vcan, Vcf1, Vcf2, Vcl, Vcp, Vcpip1, Vcpkmt, Vdac1, Vdac2, Vdac3, Vdr, Vegfa, Vegfc, Vezf1, Vezt, Vgll2, Vgll3, Vgll4, Vhl, Vil1, Vill, Vim, Vipas39, Vipr1, Vipr2,
Virma, Vit, Vkorc1, Vkorc1l1, Vma12, Vma21, Vma22, Vmac, Vmn1r171, Vmn1r18, Vmn1r184, Vmn1r193, Vmn1r196, Vmn1r202, Vmn1r218, Vmn1r231, Vmn1r235, Vmn1r26, Vmn1r33, Vmn1r4, Vmn1r55, Vmn1r57, Vmn1r59, Vmn1r78, Vmn1r90,
Vmn2r116, Vmn2r75, Vopp1, Vpreb1a, Vps13a, Vps13b, Vps13c, Vps13d, Vps16, Vps18, Vps26a, Vps26b, Vps26c, Vps28, Vps29, Vps33a, Vps35, Vps35l, Vps36, Vps37a, Vps37b, Vps37c, Vps39, Vps41, Vps45,
Vps4a, Vps4b, Vps50, Vps51, Vps52, Vps53, Vps54, Vps72, Vps8, Vps9d1, Vrk1, Vrk2, Vrk3, Vrtn, Vsig2, Vsnl1, Vstm2a, Vstm2b, Vstm4, Vstm5, Vsx2, Vta1, Vti1a, Vti1b, Vtn,
Vwa1, Vwa3a, Vwa3b, Vwa5b2, Vwa8, Vwc2l, Vwf, Wac, Wapl, Wars1, Wars2, Wasf1, Wasf2, Wasf3, Washc1, Washc2, Washc3, Washc4, Washc5, Wasl, Wbp1, Wbp11, Wbp1l, Wbp2, Wbp2nl,
Wbp4, Wdcp, Wdfy1, Wdfy2, Wdfy3, Wdhd1, Wdpcp, Wdr1, Wdr11, Wdr12, Wdr13, Wdr17, Wdr19, Wdr20, Wdr24, Wdr25, Wdr26, Wdr27, Wdr3, Wdr31, Wdr33, Wdr35, Wdr37, Wdr38, Wdr4,
Wdr41, Wdr43, Wdr44, Wdr45, Wdr46, Wdr47, Wdr48, Wdr53, Wdr54, Wdr55, Wdr59, Wdr5b, Wdr6, Wdr62, Wdr7, Wdr70, Wdr73, Wdr74, Wdr75, Wdr76, Wdr77, Wdr81, Wdr82, Wdr83, Wdr83os,
Wdr86, Wdr89, Wdr90, Wdr91, Wdr93, Wdsub1, Wdtc1, Wee1, Wfdc10, Wfdc12, Wfdc15a, Wfdc16, Wfdc21, Wfdc3, Wfdc9, Wfs1, Whamm, Whr1, Whrn, Wif1, Wipf1, Wipf2, Wipf3, Wipi1, Wipi2,
Wiz, Wnk1, Wnk2, Wnk4, Wnt1, Wnt11, Wnt16, Wnt2b, Wnt3, Wnt5b, Wnt6, Wnt8a, Wnt9b, Wrap53, Wrn, Wsb1, Wsb2, Wscd2, Wtap, Wtip, Wwc1, Wwc2, Wwox, Wwp1, Wwp2,
Wwtr1, Xab2, Xbp1, Xcl1, Xcr1, Xiap, Xk, Xkr6, Xkr7, Xkr8, Xkrx, Xlr, Xndc1, Xntrpc, Xpa, Xpc, Xpnpep1, Xpnpep3, Xpo1, Xpo4, Xpo5, Xpo6, Xpo7, Xpot, Xpr1,
Xrcc1, Xrcc2, Xrcc3, Xrcc4, Xrcc5, Xrcc6, Xrn1, Xrn2, Xrra1, Xtbd1, Xxylt1, Xylt1, Xylt2, Yae1d1, Yaf2, Yap1, Yars1, Yars2, Ybx1, Ybx2, Ydjc, Yeats2, Yeats4, Yes1, Yif1a,
Yipf1, Yipf2, Yipf3, Yipf4, Yipf5, Yipf6, Yjefn3, Yju2, Yju2b, Ykt6, Ylpm1, Yme1l1, Yod1, Ypel1, Ypel2, Ypel3, Ypel5, Yrdc, Ythdc1, Ythdc2, Ythdf1, Ythdf2, Ythdf3, Ywhab, Ywhae,
Ywhag, Ywhah, Ywhaq, Ywhaz, Yy1, Yy2, Zap70, Zbed3, Zbed4, Zbed6, Zbtb1, Zbtb10, Zbtb11, Zbtb12, Zbtb17, Zbtb18, Zbtb2, Zbtb20, Zbtb21, Zbtb24, Zbtb25, Zbtb26, Zbtb3, Zbtb32, Zbtb33,
Zbtb34, Zbtb35, Zbtb37, Zbtb38, Zbtb39, Zbtb40, Zbtb41, Zbtb42, Zbtb44, Zbtb45, Zbtb46, Zbtb48, Zbtb49, Zbtb5, Zbtb6, Zbtb7a, Zbtb7b, Zbtb8b, Zbtb8os, Zbtb9, Zc2hc1a, Zc2hc1c, Zc3h10, Zc3h11a, Zc3h11d,
Zc3h12c, Zc3h12d, Zc3h13, Zc3h14, Zc3h15, Zc3h18, Zc3h3, Zc3h4, Zc3h6, Zc3h7a, Zc3h8, Zc3hav1, Zc3hav1l, Zc3hc1, Zc4h2, Zcchc10, Zcchc14, Zcchc17, Zcchc2, Zcchc24, Zcchc3, Zcchc4, Zcchc7, Zcchc8, Zcchc9,
Zcrb1, Zcwpw1, Zdbf2, Zdhhc11, Zdhhc12, Zdhhc13, Zdhhc16, Zdhhc17, Zdhhc18, Zdhhc2, Zdhhc20, Zdhhc21, Zdhhc23, Zdhhc24, Zdhhc3, Zdhhc4, Zdhhc5, Zdhhc6, Zdhhc7, Zdhhc8, Zdhhc9, Zeb1, Zeb2, Zer1, Zfand1,
Zfand2a, Zfand2b, Zfand3, Zfand4, Zfand5, Zfas1, Zfat, Zfc3h1, Zfhx3, Zfp1, Zfp1006, Zfp101, Zfp105, Zfp106, Zfp109, Zfp11, Zfp110, Zfp112, Zfp113, Zfp119a, Zfp12, Zfp120, Zfp128, Zfp141, Zfp142,
Zfp143, Zfp146, Zfp148, Zfp157, Zfp160, Zfp169, Zfp174, Zfp182, Zfp184, Zfp185, Zfp189, Zfp2, Zfp202, Zfp207, Zfp212, Zfp213, Zfp217, Zfp219, Zfp229, Zfp236, Zfp24, Zfp248, Zfp251, Zfp26, Zfp260,
Zfp263, Zfp266, Zfp267, Zfp27, Zfp275, Zfp276, Zfp277, Zfp28, Zfp280b, Zfp280c, Zfp280d, Zfp281, Zfp282, Zfp286, Zfp287, Zfp292, Zfp3, Zfp30, Zfp300, Zfp316, Zfp319, Zfp322a, Zfp324, Zfp326, Zfp329,
Zfp335, Zfp341, Zfp346, Zfp35, Zfp354a, Zfp354b, Zfp365, Zfp367, Zfp369, Zfp36l1, Zfp36l2, Zfp36l3, Zfp37, Zfp382, Zfp384, Zfp385b, Zfp386, Zfp39, Zfp395, Zfp397, Zfp398, Zfp40, Zfp407, Zfp408, Zfp410,
Zfp414, Zfp420, Zfp422, Zfp423, Zfp426, Zfp428, Zfp438, Zfp444, Zfp446, Zfp449, Zfp451, Zfp457, Zfp458, Zfp459, Zfp46, Zfp462, Zfp472, Zfp473, Zfp474, Zfp503, Zfp507, Zfp51, Zfp511, Zfp512, Zfp513,
Zfp516, Zfp518a, Zfp518b, Zfp521, Zfp523, Zfp524, Zfp526, Zfp532, Zfp54, Zfp551, Zfp553, Zfp558, Zfp560, Zfp563, Zfp568, Zfp57, Zfp574, Zfp579, Zfp58, Zfp580, Zfp583, Zfp592, Zfp597, Zfp598, Zfp599,
Zfp60, Zfp605, Zfp606, Zfp607b, Zfp609, Zfp61, Zfp612, Zfp617, Zfp618, Zfp619, Zfp62, Zfp622, Zfp623, Zfp626, Zfp628, Zfp629, Zfp637, Zfp638, Zfp639, Zfp64, Zfp641, Zfp644, Zfp646, Zfp65, Zfp652,
Zfp653, Zfp655, Zfp658, Zfp661, Zfp664, Zfp667, Zfp668, Zfp672, Zfp677, Zfp68, Zfp687, Zfp688, Zfp689, Zfp69, Zfp691, Zfp696, Zfp703, Zfp704, Zfp706, Zfp707, Zfp708, Zfp709, Zfp710, Zfp711, Zfp715,
Zfp719, Zfp729a, Zfp74, Zfp740, Zfp746, Zfp748, Zfp750, Zfp758, Zfp759, Zfp760, Zfp763, Zfp768, Zfp770, Zfp771, Zfp777, Zfp78, Zfp784, Zfp786, Zfp787, Zfp788, Zfp790, Zfp799, Zfp800, Zfp804a, Zfp804b,
Zfp808, Zfp81, Zfp810, Zfp811, Zfp819, Zfp82, Zfp820, Zfp821, Zfp825, Zfp827, Zfp830, Zfp839, Zfp846, Zfp850, Zfp865, Zfp866, Zfp868, Zfp871, Zfp872, Zfp874b, Zfp882, Zfp9, Zfp90, Zfp91, Zfp935,
Zfp936, Zfp938, Zfp941, Zfp942, Zfp943, Zfp944, Zfp946, Zfp948, Zfp949, Zfp951, Zfp952, Zfp954, Zfp956, Zfp958, Zfp959, Zfp960, Zfp961, Zfp963, Zfp974, Zfp975, Zfp976, Zfp981, Zfp988, Zfp995, Zfpl1,
Zfpm1, Zfr, Zfx, Zfyve1, Zfyve16, Zfyve19, Zfyve21, Zfyve26, Zfyve27, Zfyve28, Zfyve9, Zgpat, Zgrf1, Zhx1, Zhx2, Zhx3, Zic3, Zic4, Zim1, Zkscan1, Zkscan14, Zkscan16, Zkscan17, Zkscan2, Zkscan3,
Zkscan5, Zkscan6, Zkscan7, Zkscan8, Zmat1, Zmat2, Zmat3, Zmat5, Zmiz2, Zmpste24, Zmym1, Zmym2, Zmym3, Zmym4, Zmym5, Zmym6, Zmynd10, Zmynd11, Zmynd12, Zmynd19, Zmynd8, Znfx1, Znhit1, Znhit2, Znhit3,
Znhit6, Znrf1, Znrf2, Znrf3, Zp1, Zp2, Zp3, Zpbp, Zpbp2, Zpr1, Zranb1, Zranb2, Zranb3, Zrsr2, Zrsr2-ps1, Zscan12, Zscan2, Zscan20, Zscan21, Zscan22, Zscan26, Zscan29, Zscan5b, Zswim3, Zswim4,
Zswim5, Zswim6, Zswim7, Zswim8, Zswim9, Zup1, Zw10, Zwilch, Zwint, Zxdc, Zyg11a, Zyg11b, Zyx, Zzef1, Zzz3
